Phenotype: axial blood vessel
Species: Danio rerio
Database: ZFIN single-gene phenotypes, by affected structure or process
Description: Blood vessel that runs along the rostral-caudal axis of the fish.
Identifier: ZFA:0005295
Parent terms: is a axial vasculature
Child terms with annotated genes: caudal artery (16); dorsal aorta (241); caudal vein (39); posterior cardinal vein (89)
Aspect: zebrafish anatomy

Genes whose perturbation gives this phenotype (7):
- mtmr8 (myotubularin related protein 8): (malformed) la116Tg + MO1-mtmr8 ZDB-PUB-100910-31
- etsrp (ETS1-related protein): (blood vessel endothelial cell decreased amount) is4Tg; s843Tg + MO2-etsrp ZDB-PUB-200708-10
- dre-mir-731 (microRNA 731): (blood circulation disrupted) s843Tg; sd2Tg + MO1-dre-mir-731 ZDB-PUB-181127-30
- myo6a (myosin VIa): (malformed) y1Tg + MO1-myo6a ZDB-PUB-100504-20
- nr2f1a (nuclear receptor subfamily 2, group F, member 1a): (blood circulation disrupted) sd2Tg; y1Tg + MO3-nr2f1a ZDB-PUB-140827-3
- vegfaa (vascular endothelial growth factor Aa): (absent) vegfaa<zf1090/zf1090> (AB) ZDB-PUB-171019-22; (increased distribution) vegfaa<zf1090/zf1090> (AB) ZDB-PUB-171019-22
- dre-mir-462 (microRNA 462): (blood circulation disrupted) s843Tg; sd2Tg + MO1-dre-mir-462 ZDB-PUB-181127-30

Further genes annotated to more specific terms (299):
birc2, rasip1, hdac1, serpinc1, get3, cald1b, myd88, lrrc32, tph2, wdr43, calcrla, ifng1, svep1, aggf1, tert, wnt9a, mettl22, wnt16, fgfr2, csf3r, hlx1, mt2, acvrl1, notch1a, slc2a1a,
nlrp3l, ackr5, prdm16, supt16h, piezo1, fn1a, meis1b, ftr82, pnn, adgrl2a, clasp2, ahr2, kcnj8, hspa12b, fgf10a, fkbpl, dab2, srebf2, gdf6a, tgfbr2b, ptn, mios, gtpbp1l, chd7, mts,
prmt5, gli2a, tdg.1, myb, ephb4a, lrsam1, plxnd1, bloc1s2, pth1r, tph1a, egfra, tbx16, dll4, csf1ra, crhb, tgfbr1a, gpr183a, chrd, bach2a, cltca, ift88, ndst1b, efnb2a, rab5c, pard3ab,
ntn4, sf3a3, pthlha, cxxc5a, amotl2a, fer, sulf2a, cebp1, mia3, frzb, notch2, nedd4a, arhgef2b, fras1, ptprja, jag1a, runx1, pals1a, hal, nr3c1, hspg2, dld, il1rl1, ythdf2, nop14,
gna13b, nr2f1b, tgfb1b, slc16a2, cxcr4a, rspo1, lpla, snai2, mecom, tnnt2a, mir126a, gipc1, smad2, tph1b, mib1, vegfc, cldn5a, med14, jam3b, arl4aa, dag1, angpt2b, tgfb3, yjefn3, esama,
vhl, fbn3, rpl22l1, ldlra, sec14l8, ncoa1, snrnp70, nova2, sox10, tlr4bb, krit1, fgfr3, foxc1a, rnf213a, irf2bp2b, isl2a, nipblb, cxcl12b, ezh1, vezf1b, ptger3, ddx41, gata2a, eng, flt1,
mvda, rnf4, sh3gl3b, hif1ab, ifngr1, cyp2r1, kitb, ezh2, rptor, dmd, tspan18a, nol9, erf, ptprjb.1, dcbld2, glrx2, amotl2b, snrkb, cdh5, kat7b, hhex, tie1, flt4, wdi, crip2,
cxcl12a, twsg1b, sox7, dnmt3bb.1, g6pc3, uchl5, jag2b, ccm2, cygb1, f11r.1, arhgap18, adora2b, pkd2, rbm24b, supt5h, nfkbiaa, cxcl8a, uhrf1, kif3a, efna1b, arrb1, drc9, tln1, rbm24a, kitlgb,
ptger4a, egf, cyp27b1, smad5, kcnh6a, itgav, ncor2, mir142a, tmem33, apoc2, osm, kdrl, colec12, mycb, fkrp, dpm1, tbxta, fktn, fsd1, dhx15, spi2, cemip2, pank2, sh3kbp1, rps29,
psn, engl, s1pr1, myh9a, col4a1, smyd3, meox1, camsap2b, fgfr4, ddx18, mettl3, acvr1l, vdra, ppfia3, notch1b, mmp2, sulf1, spi1b, bambia, gpr65, tnfrsf1b, nr2f2, metap2b, npnta, sox18,
ada2b, osmr, tal1, vash1, grb2b, f8, ccbe1, cxcr4b, ddx46, ccn1l2, smarca4a, gata1a, bmper, ap2a1, ptprb, ubiad1, apc, cpn1, loxl5b, heg1, shc1, tpd52, tnfa, itgb1b, f2r,
caspa, bif1.1, tek, esr2a, fev, nop10, plcg1, lrrc15, col5a1, itga2b, sf3b1, cldn5b, npas4l, phactr1, sestd1, drl, smyd5, egfl7, rap1b, gfi1aa, wnt5b, nostrin, gata2b, hey2
